skin
Homo sapiens, Harmonizome dataset TISSUES Curated Tissue Protein Expression Evidence Scores

The integument of an animal (as a fur-bearing mammal or a bird) separated from the body usually with its hair or feathers. (BRENDA Tissue and Enzyme Source Ontology, BTO_0001253)

Set type: tissue
Association: protein-tissue associations by integrating evidence from manual literature curation
Measurement: association by literature curation

Genes (2106):
BHLHE40 SRSF5 OR2C3 LDAF1 CENPM SDCBP KRT14 RMND1 ARF3 OVCA2 GLRX3 RACK1 KRTAP10-9 GJB6 ESYT2 AKR7A2 CCN1 CLTC PLEKHA4 KRT35 ARHGAP18 IKBKG IL36RN EXOSC4 WFDC5
KRTAP4-2 PRAME NUP62 IDH2 NOMO1 LGALS4 LAMTOR1 DMAP1 RPRD1B FBXO9 SREBF2 CPLANE2 HMG20B CDK2AP1 RAB8A SNHG29 PEPD IQCN MID1 IFIH1 GPR153 MOB3A LRCH4 PRRT1 ZNF705B
MRM3 SLC35B4 ZNF513 CCDC80 PNPT1 CLDN14 SPINK6 RPS9 LRP11 CSRNP1 NR4A2 USP39 USP14 KRTAP5-10 PDIA6 SLC25A10 ECH1 DDX56 TMCC1 ITGA7 ARMCX3 TPM4 EIF3A RIPK2 OXER1
ST13 SCD MST1R RAB30 PELO MPRIP RAB2A TYMS ING5 PHTF1 POLH MMP14 UQCC5 HSPB6 RNF40 PLCH2 SLC25A22 SEC22B UTP18 TENT5A MTUS1 EXTL1 TUBA1B CIAPIN1 ATG2B
RAB31 KRTAP27-1 KRTAP22-2 CARM1 RGS5 GYG2 IARS2 UBAP2L TNFRSF6B SPIDR UBE2S LRSAM1 KRT39 RAB23 PPP1R2 IL38 UGDH IL17RE SLC39A9 LRRFIP2 CALD1 DUSP6 LONP2 GNG12 CPEB1
SLC2A1 CITED1 TACC3 CIAO1 MRPS15 LTV1 TYW2 SELENOT DSG1 GLTP PMEL BMX FRMD6 HARS2 ARMCX2 KRTAP26-1 KRTAP19-1 HR NDUFB10 UBE2Z KRT1 CTU2 DMKN NCAPG PUSL1
RAB18 PHF10 PRELID2 HSPA4 FMO4 OGA DACT3 CD68 KRTAP5-4 COQ9 DDX3X MATR3 CTAG1A PSMB3 EFCAB7 PTAR1 GCFC2 DPH7 TPM3 DPH6 MXRA7 CRLS1 ZFAND5 INKA1 PKP1
IP6K2 SYNGR2 ARPC2 TMEM45A FADS1 SLC41A2 RAPGEF1 MRPS31 RPL36 NUP205 PSMA6 DHFR2 KRTAP5-5 RNF213 ELP5 CAPN2 RAB5A CDCP1 POLE4 SF1 DDX50 ZNF781 RALGAPA1 GGH WIPI1
DNAAF5 GADD45GIP1 KRTAP10-1 ABHD14A ASH2L STX4 KISS1 CCPG1 COL11A2P1 MUL1 RASSF5 S100A2 DDX11L8 KRTAP19-2 SLC7A8 WDR48 SNX3 SLC1A5 RIGI VPS54 DOCK10 EPS15 CDC25C COPS7A GAS7
RPL8 KRT83 MCFD2 ATP6V0C LIPK SF3B4 MITF RAD51D KRTAP20-1 TAX1BP1 ZNF180 RNF4 HMCN1 VANGL1 FUCA1 RNF11 CUL2 CDCA4 ARL6IP5 ABHD17AP1 HAX1 PDLIM5 CLDN2 ACTL6A ATXN2L
ATRIP DDX11 CD44 BRD8 MAGEA1 SINHCAF NTM THRSP KRT6B ABHD12B S100A7 SLC45A2 HEMK2 DDR1 METTL4 EFR3A GRB14 TBC1D20 NPRL2 PRKCD TOMM40L PHB2 SRC EDAR CWF19L1
DDX6 HLA-C PARG BCL2A1 S100A16 DEFB103B TFRC PAM16 KRT74 RTP4 GNB4 DDB2 KRTAP19-7 BAP1 TRAFD1 IGFBP1 WDHD1 HOXA1 PI4K2A ALOX12B SLC25A15 CGGBP1 SYPL1 RBM28 INTS7
KRT31 JADE2 STARD7 WDFY1 WASL YWHAE AP1S2 KANSL2 CHD1L FASN PNN THAP4 TMED9 USP36 TP63 MYO18A RETREG2 ERBIN TUBB PDLIM3 ZNF608 STOM LGALS7B BTN3A2 DDB1
SLFN11 HAUS4 THAP10 FLOT1 MIDEAS MTMR12 LYSET DCTN2 CYSTM1 FCGR2B E2F1 FLNB PEF1 ZCCHC9 COMT TSC22D4 KAT2A LRRFIP1 TRIM63 GPR137C IGFBP3 ZSCAN18 TBC1D9B IL20RB LEF1
COQ2 COL27A1 TSPAN14 SAMM50 SPESP1 HTATIP2 MICU1 ANKRD1 SWAP70 PPP1R14C RIDA NELFE AFF4 STYX DHX33 AP2M1 IFFO1 LCE6A HPS6 KRTAP19-6 PNISR TUBA3D ACOT11 DHTKD1 SPECC1L
KRTAP19-8 MESD UBE2O SERPINF1 CEP164 GNL1 GKAP1 GPR137B DNAJA2 TRIM32 BIRC7 ABHD17B SPATA2 APPBP2 RPL15 GRB2 MELTF ADAMTS2 KRTAP9-4 GDI1 FAXDC2 STXBP1 SIRPA LGALS1 YIPF3
PICK1 DZANK1 NAGLU EIF3D RPS6 SYNGR1 HDHD3 TMEM147 KRTAP12-3 PSEN1 EIF3K NAGK MRTFA LGALS7 HIGD2A ASPSCR1 NOP58 DNAJB6 SEPHS2 STOML2 KRTAP5-3 SLC9A4 ASTE1 IL36G POLR1G
ZMYM6 FOXM1 COA1 STOX2 KRTAP19-5 KRTAP24-1 ALG12 PHLDA3 COA4 KRTAP6-3 CLDN20 ETV5 FANCD2 NEDD4L MSANTD4 SCFD1 GAGE1 SLC2A12 AFAP1L1 KRTCAP3 SGPL1 TPST1 CREBL2 COX16 ATP2C1
PKD1L2 FCRLB HNRNPA1 FLOT2 RPLP2 PARVB PSCA MVP PTPRA SF3B3 XKR8 RDH16 RFC1 ADIPOR1 KRT6A PADI3 CTH RETREG1 CARD19 A4GALT FAM193B TUSC3 LORICRIN PAIP1 CYC1
SSX2B CHMP2A MKRN1 ACAD8 PDIA4 TMEM106C PADI2 DHRS9 LYPD3 PRELID1 COX5B SLC25A20 NINJ1 ZNF394 LIPM CYP2J2 BATF PPIB PRPF3 BRAT1 ATAD3A MPV17 TMX3 ZNF622 FXR2
EIF2AK4 PSPC1 PHIP GTF2H2 MYSM1 SKP1 SLC25A38 RAP1A VPS11 KRT40 RPS10 CSGALNACT1 LMNA NELFCD RUNX3 TOMM40 ZNF740 DCTN6 GYG1 LRRN4CL SPRR1A S100A9 ATP6V1B2 JTB CAPNS1
RARRES1 SAR1A POLR2D DPP9 DDX17 TRAF1 TOMM6 AGER KRTAP12-4 KRT6C TMEM64 RNASE7 FXYD3 BCHE MRPL43 BAZ2B SPRR2G SLC25A17 KLK5 KRTAP21-1 PIGQ NACC2 ADK SLC24A5 MAFF
S100A10 CHRNA6 KRTAP6-1 MARCHF7 BBS10 PTK2 TFAP2C DNAJC5 SERPINA12 SLC29A3 MUM1 EEF1D UVSSA MOXD1 CORO1C ARMC6 KRT33A PLD2 CNTROB CNOT10 LTAP1 RFC5 P4HB ID1 CXXC1
ELP6 IL1RAP MAP2K2 KLC4 RAB5C IFI6 TMTC4 TMTC2 UBXN4 KRTAP15-1 MAP3K6 ASCC2 ST7 CYTH1 MIF KRTAP10-7 EIF2AK1 ZRANB1 XPO6 NOP16 GGCT CINP UBE2Q1 PPFIBP1 FEM1A
BICD1 KRT34 INSR RPL23A GTF3C5 MARCHF2 NUP35 EPHA3 MED8 KRTAP4-11 ELN HNRNPU VPS25 RPS15A CHCHD3 HSP90AA1 ZBTB2 SLC52A2 ARF4 PEMT FAAP24 KRT80 ENTPD6 KRTAP5-8 USB1
MRPS2 FNDC3B UCN2 MGAT5B B9D1 CREB3L4 ZXDC NAV2 ALG11 EGFL8 CD63 APOO PAX3 PI3 MAGEA2 ZNF610 RPS27A GDPD2 LAMC2 PHF19 VPS18 TUBB4B CREB3L2 BMS1 COL9A3
NMT1 CERS2 SLC23A2 TWNK OGFR FRMD5 ALDH16A1 APEX1 CTSB PACSIN2 IDH3G KCNN2 RARRES2 APOD SSX2 IFIT3 KIF15 MTMR14 DYNC1I2 GLMP SUPT6H LIAS MAGED1 MC2R CDCA2
CTAG1B BACE2 VASP STAU1 TTC5 KRT32 MSI2 G6PC3 CLPTM1 MLPH SERPINB8 ASAH1 CLCC1 KRTAP19-3 S100A1 SHPK PPP6R1 TNRC6C DTD1 ZNF200 TMEM237 PDK1 SPRR2B ALDH6A1 PSMD5
DCAF8 NAIF1 CLIP3 SKIC3 LRRC8E FAM89B SLC17A9 IER3 KRTAP10-12 GJB3 KCTD1 KRTAP4-3 WIZ CDSN KRT16 LCE2B SUMO2 LXN LAMTOR4 UQCRQ KRTAP10-4 SOX10 HNRNPH3 COL5A2 C1orf174
SFSWAP ENPP2 CAPN10 PTK6 AHCYL1 ARMC7 PRPF38B ZNF689 TCOF1 GALT KRTAP8-1 NR1H2 ADCK1 PLEKHF2 OCA2 QKI RALGAPB EZR RAI14 MRPL53 HSP90B1 DSP NKRF BCAT2 KRT75
TMEM161A SH3BGRL3 GNPDA1 VEZT ACTB PABPN1 DUSP4 ABCB5 DNTTIP2 AUP1 LNX2 SPRR2E SLC2A8 EXOC1 CTSG PYGB SPHK1 MIEF2 ACSF2 KRTAP25-1 WDR81 CANT1 CXCL9 SDR16C5 PLAAT4
COL1A1 CBR1 HIF1AN GIT1 CMC1 PDK2 CALU PARP9 UBE3B AIG1 ITGB1 RPS3 ANKIB1 DCAF15 HSPA6 USP10 SPINK5 AAMP GDAP1 RAC1 GJB4 TXNRD2 ILF3 NOL6 DHODH
TRAPPC5 DNAJB5 ZNF638 MZF1 CREB3 SUGCT KPLCE DNAAF10 RIOX2 MLST8 ASCL4 PI4K2B AHCY SLC35H1 MOV10 USP15 SIRPB1 RNF31 PHAX CORO1A C10orf90 DCAF10 SPARC RPL14 MANEAL
HIGD1A CCDC9 TDP2 YLPM1 ECHDC1 CEACAM1 CAVIN3 NDUFS6 DST ZNF684 HSPA1B AKR1C1 S100A13 SNAPC2 DNAJC7 ZNF830 FBLN5 CISH SRSF7 EWSR1 EXOSC3 PLEKHG4 USP3 TECR LIPN
CEBPB MICALL1 PSRC1 HNRNPAB KRTAP10-5 RPS19BP1 HRH2 WDR33 PLS3 INTS3 ALOX12 PSAP PDCD4 RXYLT1 KIAA0586 VDAC1 HMGB2 GLRX5 UAP1L1 PRSS33 PSMB2 ITPKB TAF7 CYBRD1 AP4B1
PCCB KRT73 PA2G4 DDX27 COMMD1 PSAPL1 LDB3 NONO PDK3 GPRC5D RAB25 COG6 MYH11 BSG CHRFAM7A COPG1 RAB5B CDC42EP4 VPS50 INSIG1 FLAD1 APOBEC3A CPT2 ACTN1 DUSP8
GANAB L3HYPDH SERPINE2 ZNF644 ATP1A1 ARHGDIA TNFRSF10D KRT33B ANGPTL4 SQSTM1 EXD3 MAGEA11 EPN3 KDELR2 FAM76B MC1R SNAI2 DNAJC21 ZNF526 RNF20 ZNF280D NDN TCEANC CIB2 FGFR1
ARMC9 CXXC5 SPIRE2 PPP3R1 RHOC TAF1A KRTAP4-7 CRYBG3 BMAL1 CXCL11 LTBP2 PEA15 ACSBG1 RING1 MIA2 U2AF2 CMA1 ENPP1 BNIP3L ISM1 ZC3H8 CST1 C1QTNF1 MYO1B SSX5
ZFAT CIPC YWHAZ HNRNPA0 CHD2 LCE3D PARP8 CCL27 KRT38 SLC3A2 ATG2A P2RX7 COQ3 ST6GALNAC2 NPLOC4 SHQ1 FTL SNRNP200 YTHDC1 ACTG1 S100A8 GNG7 ANKS6 RAB24 SENP2
ARL14 QSOX2 DPYD SCRN2 ACSM6 CROT ENTR1 PRSS27 AWAT1 TUBA1A LITAF EXO1 RAB8B MMP2 MRPL54 ZNF281 NPM3 CRISPLD1 PLB1 CHRNA7 RUMY1 ANXA11 PSMD8 NOL4L HDAC3
KRT84 BCDIN3D BPIFC CD34 SRP68 TJAP1 IDI1 ELOVL5 CNP HERPUD1 DCUN1D1 KRTAP10-10 KRTAP22-1 MAPKAPK2 PDZRN3 PTBP1 AMBRA1 TERF2IP BOD1L1 PPM1D TRIM4 HAUS6 PLEKHG5 TFPT CCDC77
TMEM248 CFLAR YWHAB NAB2 P2RY11 POT1 YY1AP1 NBL1 LAD1 MBP BUD23 SLC25A33 MFAP1 APOBEC3G TNFRSF10B NCKIPSD UGP2 OSER1 FAM13B SPRR1B NPTN EVPL WARS1 HNRNPDL RAB1B
TSC22D3 TMEM79 SLC20A1 CHD7 NUP133 ITGA6 DAD1 GPAA1 AHNAK2 FIGNL1 PTPDC1 PDIA3 NFE2L2 ZNF786 MTIF3 KRTAP11-1 BMPR2 GNG2 SPNS1 SPRR3 ZDHHC11 CALML3 MTAP NUP93 SLC49A4
ZC3H7A SLC39A7 KRTAP12-2 TM9SF1 GREB1 NT5DC1 USPL1 MAGEA2B CCL13 SNAPC1 TUBA1C SLC25A46 BRD7 ABCA1 STK40 PDCD6IP HGS EBNA1BP2 RPL7 CHRM5 ARHGEF5 CDH3 ZNF705CP SCAF4 AMDHD2
TPD52 ANAPC7 HSPA5 MAN2A2 UFD1 NREP SLC25A35 KRTAP5-6 TCEAL3 SLC25A44 CAPG WIPF1 SRP9P1 QRICH1 ARPC5 MLEC PPAN-P2RY11 HSP90AB1 S100A7A MRPL1 HENMT1 STEAP1 SMS GLYCTK ZNF697
SH3BP1 CDK1 COG4 CSTF3 PXDC1 CC2D1B CHAMP1 HERC3 ARID5A KRT81 KRTAP9-3 CTNNB1 MPZ ABHD10 SRI ADPRS KRTAP9-2 NUDT13 TRIM26 NACC1 DNAJC14 SLC33A1 CNOT2 CASP14 GBP2
IL23R KDELR1 RHOQ FGF11 NABP2 MELK USP30 PPP6R2 GPATCH8 TMEM208 ARL3 ACSM3 CORO2A HAGHL UBXN6 TOR1A ZNF703 CCT7 ERP29 R3HDM4 DNASE1L2 NUP160 SEPTIN9 KRTAP10-8 KMT2B
KRTAP21-2 PLCXD1 HNRNPH1 PARP10 PPP1R3B ENGASE DRAM1 ECM1 GBA2 CCDC50 NMRAL1 IFT38 PSMD3 SSR3 CNFN CALML5 ZNF271P IRF4 COL6A5 HEXB NDOR1 KRTAP3-3 RPS12 ENHO DERA
PAGE1 FBXO33 GIT2 SAMD9L SCIN DNAJC16 ELOVL3 RMI2 LYNX1 FJX1 RPL38 STIP1 MOAP1 COG1 TFAP2B PRRC2C ATP12A CDCA7L ANAPC11 GFM2 COX7B2 RBBP9 CNPY2 TMEM33 BTF3
SLC35D2 NDUFA13 LRRC57 ARL6IP4 TEAD2 ZNF668 ZNF561 ZNF419 NDUFAB1 SPATA20 ESCO1 PDCD10 PREX1 PADI1 PSMB8 DEFB1 KRTAP1-5 DDR2 PCDHGC3 AGPAT2 KRTAP5-1 CLINT1 FOXJ2 ANKRD46 SCAND1
EDEM1 SERPINB13 FASTKD5 BNC1 GSDMC ERBB3 HSD17B14 ZNF266 KRTAP4-1 DNAL4 DSC1 MCAM CCNE2 EPHX1 VIPAS39 EFNB1 PPHLN1 MAGEA10 SLC1A4 PNPLA3 RPP25 EDNRB TPP1 DHRS7 KRTAP2-3
RHOT2 BRF1 MSRB1 HNRNPUL2 ST3GAL5 NAA11 ZNF609 DSC3 KRTAP10-11 FYCO1 MRM1 OSBPL10 RPL3 TAPBPL HJURP WDR77 NCAPH2 YTHDF1 KLK7 TGM1 CEMIP ZFYVE21 KRTAP13-2 ZRANB2 KLF2
FTSJ3 COMMD5 ATP1B3 RER1 MRPS26 POLB NAV1 TRIM28 NMT2 PABPC4 KRTAP13-4 ZC3H14 TAF3 MEOX2 ALOX15B GPATCH3 STYXL1 VCPIP1 CARMIL2 NR4A1 PSMB5 RO60 NME4 EIF4A3 TMEM9
PTPN23 ADAMTS1 AMOTL1 COL7A1 SERBP1 TCF7 FZD3 CBR4 CADPS POLR1H FANCI SNX11 TRAPPC9 PLK2 VKORC1L1 ANKRD26 PAN3 ATP5F1E ARL14EP TCF19 CTAG2 STARD13 NCOA4 ZNF48 DHX57
MRPL11 ZBTB7B NXF2B COL4A2 GPNMB DDX41 SNX9 POU2F1 KRT19 BBX YRDC PRPF40B NT5DC3 C19orf12 ANXA2 TMED1 MED22 ZNF747 RNGTT RRP9 RBM15 GINS1 ANKLE2 PSMD2 SLC16A1
AP3S2 TMEM263 RPP25L GNB2 ME1 THOC7 SPRR2D KRTAP3-2 ERAP2 YWHAQ GPI GALE NRTN MAN2C1 LAMTOR5 CSPG4 ASB9 EHBP1L1 HSPG2 ZBTB8A DSTYK PLEKHB1 GALC A2M REEP5
PSORS1C2 IRF2 GFOD2 RPL37A SNAPIN RPS25 KRTAP5-2 SULF2 SSX1 PCMT1 HRNR ABHD17A ENTPD3 ABHD6 PLOD2 PHLDA2 DNAJC15 RGS20 KRTAP3-1 SNX33 DOCK5 ELOC CACYBP BDKRB1 EPS8L1
TP73 GBA1 PGAM1 SRM KRTAP1-3 TAMALIN CEP70 GTF2E2 KRTAP9-7 CHCHD5 USP19 CHPF GLRX PGAP6 ZNF343 B4GALT7 OTUD5 RPN1 HSD3B1 IFI30 MAPKAPK3 PGS1 STX19 ABCF1 FKBP3
STARD3 MCM8 UIMC1 PYGL POLR2B DEFB103A TCF4 ZFYVE1 PITPNC1 SLC35B1 PGK1 RPL13A NPM2 AGGF1 ABHD14B POM121 BAX VPS4B RPP21 EXOC4 FASTKD2 CCDC89 CYB5D2 TACO1 MFGE8
TEX264 OPTN LGALS3 BICD2 VARS2 ACTR3B GTF2H2C RAB11FIP5 SIL1 NOL9 FBXW5 ABCF3 TFIP11 NBPF15 MYL12B RNF115 ZNF577 UPP1 KEAP1 FAAP100 ASPRV1 PLOD1 BGN KRTAP5-7 KRTAP20-4
ID3 GTF2H4 KRTAP10-2 IPO4 KRTAP10-3 PMVK MRPL2 LASP1 EXOSC10 DENND5A PIGZ KRT71 ADAT3 DSN1 PHACTR4 RMI1 AKTIP RSU1 ATP6V0A1 SLC71A3P HSPB1 BID RAMAC NSMCE4A DHRS2
ANGPTL7 CCDC85B MRGBP JMJD6 GCN1 PERP UBE2Q2 CCT4 NDUFB6 GPC4 PM20D1 PYCR2 SLAIN2 NEIL3 SPCS2 CLSPN ZFP90 ATP6V1C1 PODXL2 MYO5A CDC20 INTS1 SERPINA5 MRPL50 TBC1D17
TYR RBM4 RPP14 CEP97 WDR12 PPM1G MRPL10 MYL10 ZYX GTPBP8 RENBP LOXL1 PSME1 ATP10A OSBPL11 CXCL10 TIMM9 SYAP1 RAB7A SPRY2 S100A11 SPECC1 GALM PPP6R3 RBMS2
SOCS6 CHD4 ZNF274 NAMPT TYRO3 ZNF280A LRIF1 RASSF4 TPRA1 NRBF2 CAPN3 IGF1R KRTAP4-5 PEX3 GCLC PPT2 STRA13 BLTP1 MGAT4B PRMT5 PIP4P2 HSD17B7 CASP7 INF2 IL15
TXNDC17 UHMK1 ARPC1A RAN PIAS4 TUBA3C CTSD SPINK9 NUCLEOLIN ZDHHC7 GTPBP10 AGPAT3 SND1 EDC4 TSEN2 CADPS2 PSMB4 KRTAP12-1 MYL12A FBXL3 PLA1A SLC48A1 FAXC SENP3 LARP6
PLEKHB2 SLC71A2 COX15 PRDX1 DSG4 VAV3 CHIC2 SLTM TMEM69 ZNF45 SEPTIN11 YWHAH FBXL6 TOMM34 CLCN7 ZNF485 CDKN2B HTR2B KLF15 MKRN2 ENAH MRPS12 VAT1 CTSA KTI12
PRDX2 DHRS1 UBE3A DYM RAB2B AP3M1 RHEB OTUB1 BIN3 BDH2 EXD2 GCC1 RCC2 DBT CRKL PYROXD1 CPED1 KRT2 STUB1 RPL27 DZIP3 COPE ASRGL1 TUBG1 ZBTB3
PCMTD1 CTSK CXCL8 DEF8 UBE2A FARP1 ULBP2 MAD2L2 TMED10 BMP1 FOXE1 TK1 CXCL1 ALG8 CLASRP B2M MFSD12 BPNT2 KRTAP9-8 GCNT2 EMC9 SRP19 ALDH3A2 AATF TSR2
GFER CASP2 UBE2D1 MRPS35 CELA1 DSC2 TIMP2 SRP9 MREG NDUFB5 SAMTOR TAMM41 JOSD1 C6orf15 RAB27B ST8SIA1 THAP8 SERPINH1 CNDP1 COL1A2 ATP6V1G1 RUSC2 BBS5 NCSTN MAN2B1
TNFRSF14 ASCC3 VDAC3 CAST C11orf24 KRTAP20-2 SMYD3 ATPAF1 MAPK9 TMEM106B FGFR3 FOSL1 RAB35 NDUFC1 CEP104 ST6GAL1 FGGY AMPD3 VPS37A ARF6 ST3GAL1 TAPBP TMEM91 TCHHL1 PREP
ZNF211 KLHL7 RAVER2 KRTAP13-1 TMED3 MYDGF CCNL2 PDSS2 HSPA8 GATAD2A IKBIP MED17 CDC16 LMF2 PPME1 HIRIP3 MYO10 VEGFC NDUFS3 NUDC RPS3A ECI2 KLK13 RPL7A ARHGEF11
CEP41 ZSCAN12 RRM2 GON4L TMEM171 IDS PAPOLG IFI35 TRMT2B RAB4A SBNO2 LAMB3 C1R MAP3K3 PSMC4 CTBP2 CCZ1B MLLT6 FOXP4 FASTK MOCOS GYS1 DDX19B CLYBL PIGT
DEFB4A CDC26 SERPINB1 TRIM16 MTX3 EFEMP1 LOX CAPS GTF3C6 MORF4 USP48 NTPCR MKLN1 MTHFD1 MPV17L2 TWF2 CANX IVL HSPD1 SPANXC ARPC3 TMEM192 PRMT9 CAMTA1 IFNGR2
KRTAP5-11 HSPB8 NXF2 ENTPD2 STXBP6 GLUD2 RAB14 PSMD7 CSTA NF2 RADIL CCAR1 IL1B CUL3 SPSB1 SELENOS CDKN2A DYRK2 ZNF503 BTG1 XRCC6 LRRC40 TMEM167B ZPR1 CBLC
CRISPLD2 ZNF598 ARL4A AGPAT1 HUWE1 EFEMP2 ITGB3 UBA2 DGAT1 EDEM2 RBM12 SMU1 NAP1L1 GPR143 DESI2 RAB38 KRTAP20-3 SERPINA3 ZSWIM8 PLAT NEK2 OGFOD3 VPS26C PFDN2 PLAUR
CNOT12 ISL1 RABL3 GALR1 TOMM70 ATP6V1G2 GINS3 RNPS1 ALKBH2 UQCRC2 MAT2B DPH3 PRG1 CPNE3 PSMA5 TPT1 APOBEC3B TSPAN3 KRTAP17-1 KRTAP2-2 COL19A1 GHITM DROSHA CUTC CHRNA3
TCEA2 KHDRBS3 GNB1 UBXN1 BAGE2 KRTAP9-9 LY6G6C KRTAP1-1 KEL AP5M1 ZNF3 FABP5 SEC61G HHAT NRIP1 TMEM44 LAMA3 MSH5 CCN3 NIP7 AGBL5 ITGB6 E2F8 NBN BCL2L13
TRAK2 KRTCAP2 RPE ANXA6 TNS1 NHEJ1 CTNNBL1 RPTN CASC3 KRTAP4-6 HSPA1A S100B PGM1 UBE2M SFN USP54 ATIC LUC7L2 NTMT1 TMEM14C GJB1 VRK3 MYH7B HNRNPL IL24
DNMT3A SURF1 GNA13 RGS1 GALNT10 RFX7 CDK11A PPP1R14B ZNF426 MIR1244-1 CTTNBP2NL ENO1 TUBB2A NIF3L1 TIGD5 MTG1 PATJ KRTAP4-12 KRTAP4-8 THNSL2 ZBED3 COL11A2 KRTAP2-1 CALR PLXDC1
KCNS3 ZNF655 IBTK PON2 RBBP4 UGCG TBX22 PPL SH3GLB1 TFDP2 SLURP1 CCDC86 MTSS2 CALCOCO2 FANCF NTAN1 MTDH MRPL21 CBY1 ACAD10 EEF1B2 RAI1 KDM1A WWC2 MTRF1L
ERGIC3 SCAMP2 PCBP1 KRABD2 VEPH1 PIH1D1 CD99 ATAD1 ANXA5 MLANA PNPLA5 DCT ITFG1 KRT10 COQ10A SAP18 CYP39A1 S1PR5 CHST12 FAHD2A CES2 LCMT2 LETM1 STK35 TRA2B
EIF1AD ANKRD13B MIA KRTAP10-6 TNC TYRP1 MRPL28 ABHD5 IL9R ACSS2 GFUS PPAN JPT2 CHCHD1 SMARCAD1 TNFRSF10C DCD SNAPC3 PRIM2 KRT7 ARF5 RPF2 GFOD1 SGK1 RPS14
LGALS8 INPP4B CFD TRPM8 HNRNPA1L2 ARHGAP28 SART3 RNASEH2B STK24 KRT79 PITPNB RAB6B PACSIN3 B3GAT3 GCAT MAGEC2 TRIM44 SNX4 SPG11 KRTAP4-4 DCAF1 VPS4A FAP COPS8 CDC42SE1
LBR PRR7 FHOD3 SAT1 MRPL22 KRTAP19-4 ACP5 CIP2A SNRNP48 RC3H2 LSG1 CPQ SLC43A3 MVK WIPI2 COL3A1 INPP5F EDARADD TRPV2 SULT2B1 HPF1 RAB27A FCRLA GPATCH1 PNRC1
FGF13 FLCN FAM120C PPP4R3A IMPA2 SRBD1
